Compounds and their targets, DrugCentral
Organism: Trypanosoma brucei gambiense

eflornithine: Ornithine decarboxylase (Q9TZZ6; inhibitor; mechanism of action; enzyme)
